GGGGCCA
Homo sapiens, miEAA, miRBase Seed family mature

microRNAs (2):
hsa-miR-6762-5p, hsa-miR-6845-5p
